Organism: Mus musculus
Source: MSigDB 2026.2.Mm, Mammalian Phenotype Ontology

Members (15):
- Upf3b (UPF3 regulator of nonsense transcripts homolog B (yeast))
- Pycr2 (pyrroline-5-carboxylate reductase family, member 2)
- Lemd2 (LEM domain containing 2)
- Phox2b (paired-like homeobox 2b)
- Mir592 (microRNA 592)
- Zfp521 (zinc finger protein 521)
- Ncald (neurocalcin delta)
- Ebf2 (early B cell factor 2)
- Ptprt (protein tyrosine phosphatase receptor type T)
- Brinp1 (bone morphogenic protein/retinoic acid inducible neural specific 1)
- Usp22 (ubiquitin specific peptidase 22)
- Tecr (trans-2,3-enoyl-CoA reductase)
- Kdm2a (lysine (K)-specific demethylase 2A)
- Bloc1s2 (biogenesis of lysosomal organelles complex-1, subunit 2)
- Ascl1 (achaete-scute family bHLH transcription factor 1)

Set: MP_IMPAIRED_NEURON_DIFFERENTIATION
decreased production of or inability to produce the mature cells of the nervous system that receive, conduct, and transmit impulses
Exact source: MP:0011827
